Relations of Homo sapiens PPP1CA in curated interaction databases, through Pathway Commons (part 1 of 2)

PPP1CA interacts with AAK1 (BioGRID) [PMID 36736316]; AAR2 (BioGRID) [PMID 28515276]; AATK (IntAct/BioGRID) [PMID 22321011, 25852190, 28065597]; ACADM (IntAct) [PMID 25593058]; ACLY (BioGRID) [PMID 29669786]; ACO2 (IntAct) [PMID 25593058]; ACTA1 (BioGRID) [PMID 15107502]; ACTB (IntAct/BioGRID) [PMID 17683050, 22939629, 26496610, 29669786]; ADH1B (IntAct) [PMID 25593058]; ADISSP (IntAct/BioGRID) [PMID 26186194, 27173435, 27880917, 28330616, 28514442, 33961781]; ADSS2 (BioGRID) [PMID 27684187]; AGR2 (BioGRID) [PMID 30575818]; AHCTF1 (BioGRID) [PMID 29764992]; AHCY (IntAct) [PMID 28877994]; AKAP1 (HPRD) [PMID 10995432]; AKAP11 (BioGRID/HPRD) [PMID 10209101, 12147701]; AKAP9 (BioGRID/HPRD) [PMID 10358086, 35831314]; AKT1 (IntAct/BioGRID) [PMID 14645548, 16186112, 20186153]; ALDH18A1 (BioGRID) [PMID 29669786]; ALDH7A1 (BioGRID) [PMID 22863883]; ALDOA (IntAct) [PMID 25593058]; AMOT (DIP) [PMID 25751139]; AMOTL1 (DIP) [PMID 25751139]; AMOTL2 (DIP) [PMID 25751139]; ANKRD42 (IntAct) [PMID 21382349].
PPP1CA interacts with ANLN (IntAct/BioGRID) [PMID 26496610, 31586073]; APAF1 (IntAct/BioGRID/HPRD) [PMID 17274640]; APOB (IntAct) [PMID 25593058]; APP (IntAct) [PMID 32814053]; AR (BioGRID) [PMID 19622840, 26636645, 26847655, 28062857]; ARFGEF3 (IntAct/BioGRID) [PMID 19389623, 28555617]; ARHGAP1 (IntAct) [PMID 25593058]; ARNT (BioGRID) [PMID 27684187]; ASF1A (IntAct/BioGRID) [PMID 26496610]; ASNS (BioGRID) [PMID 22863883]; ASPM (BioGRID) [PMID 29764992]; ATAD3A (IntAct/BioGRID) [PMID 28330616]; ATF7 (BioGRID) [PMID 29669786]; ATG16L1 (BioGRID) [PMID 26083323, 30196744]; ATM (IntAct/BioGRID) [PMID 17274640]; AURKA (BioGRID/HPRD) [PMID 11551964]; AURKB (IntAct/BioGRID) [PMID 17274640]; AXIN1 (IntAct/BioGRID) [PMID 17318175]; BAD (IntAct/BioGRID/HPRD) [PMID 10811615, 17274640]; BAP1 (BioGRID) [PMID 35446349]; BAX (HPRD) [PMID 17274640]; BAZ1A (HPRD) [PMID 15231748]; BCAR1 (IntAct) [PMID 28007913]; BCL2 (IntAct/BioGRID/HPRD) [PMID 11390485, 17274640]; BCL2L1 (IntAct/BioGRID/HPRD) [PMID 12115603, 17274640].
PPP1CA interacts with BCL2L2 (BioGRID/HPRD) [PMID 12115603]; BCL2L2-PABPN1 (BioGRID/HPRD) [PMID 12115603]; BCL9L (BioGRID) [PMID 29669786]; BHLHE40 (IntAct) [PMID 23555304]; BIRC3 (BioGRID) [PMID 30948266]; BMAL1 (BioGRID) [PMID 23555304]; BMI1 (IntAct/BioGRID) [PMID 34316702]; BMP2K (BioGRID) [PMID 36736316]; BRAF (BioGRID) [PMID 27034005]; BRCA1 (IntAct/BioGRID/HPRD) [PMID 12438214, 17511879, 22990118, 25056273, 29764992]; BRD3 (BioGRID) [PMID 30554943]; BRD4 (BioGRID) [PMID 32416067]; BTBD10 (IntAct/BioGRID) [PMID 22321011]; BTF3 (BioGRID) [PMID 33644029]; BTRC (BioGRID) [PMID 36199071]; BZW1 (BioGRID) [PMID 35831314]; C12orf57 (IntAct/BioGRID) [PMID 26186194, 28514442, 33961781]; C16orf96 (IntAct/BioGRID) [PMID 28330616]; C1QA (IntAct/BioGRID) [PMID 22321011]; C1QC (IntAct) [PMID 25593058]; CAD (HPRD) [PMID 4092695]; CALCOCO2 (BioGRID) [PMID 33545068]; CALD1 (BioGRID) [PMID 35271311]; CAMSAP3 (IntAct/BioGRID) [PMID 19389623]; CAPNS1 (BioGRID) [PMID 22863883].
PPP1CA interacts with CAPZA1 (BioGRID) [PMID 29669786]; CAPZA2 (IntAct/BioGRID) [PMID 26496610]; CAPZB (BioGRID) [PMID 29669786, 35271311, 35831314]; CAV1 (BIND/BioGRID) [PMID 14645548]; CAVIN1 (BioGRID) [PMID 31332168]; CAVIN3 (BioGRID) [PMID 31332168]; CBARP (BioGRID) [PMID 33961781]; CCDC181 (BIND/IntAct/BioGRID/HPRD) [PMID 15231748]; CCDC6 (BioGRID) [PMID 20498639]; CCDC8 (IntAct/BioGRID) [PMID 19389623]; CCDC85B (IntAct/BioGRID) [PMID 26186194, 28330616, 28514442, 33961781]; CCDC85C (IntAct/DIP/BioGRID) [PMID 25751139, 26186194, 27880917, 28330616, 28514442, 29669786 and 1 more]; CCNA1 (BioGRID) [PMID 17274640]; CCNB1 (BioGRID) [PMID 17274640]; CCND3 (BioGRID) [PMID 17274640]; CCNF (BioGRID) [PMID 36114006]; CCT6A (IntAct/BioGRID) [PMID 28330616, 29669786]; CD2BP2 (IntAct/BioGRID) [PMID 19389623, 22365833, 27880917, 28561026, 29669786]; CD46 (IntAct) [PMID 37100772]; CDC5L (IntAct/DIP/BioGRID/HPRD) [PMID 10827081, 11101529, 20467437, 22940584, 35831314]; CDCA2 (IntAct/BioGRID) [PMID 26186194, 28514442, 29764992, 33961781]; CDH1 (IntAct/BioGRID/HPRD) [PMID 17274640, 25468996]; CDK1 (IntAct/BioGRID) [PMID 17274640]; CDK2 (IntAct/BioGRID) [PMID 17274640]; CDK4 (IntAct/BioGRID) [PMID 17274640, 22939629].
PPP1CA interacts with CDK5 (IntAct) [PMID 11320080]; CDK9 (BioGRID) [PMID 26209609]; CDKN1B (HPRD) [PMID 17274640]; CEBPG (BioGRID) [PMID 35831314]; CENPE (IntAct/BioGRID) [PMID 19389623]; CEP126 (IntAct/BioGRID) [PMID 22321011]; CEP170 (IntAct/BioGRID) [PMID 22321011]; CEP192 (IntAct/BioGRID) [PMID 19389623, 29764992]; CFTR (IntAct) [PMID 31324722, 36012204]; CHCHD3 (IntAct/BioGRID) [PMID 19389623]; CHCHD6 (IntAct/BioGRID) [PMID 19389623]; CHD3 (BioGRID) [PMID 28977666]; CHERP (IntAct/BioGRID) [PMID 28330616]; CHMP2A (BioGRID) [PMID 22939629]; CHMP4C (BioGRID) [PMID 31586073]; CHTF8 (BioGRID) [PMID 29669786]; CHUK (BioGRID) [PMID 18949366]; CIC (BioGRID) [PMID 29844126]; CIT (BioGRID) [PMID 31586073]; CKB (IntAct/BioGRID) [PMID 22321011]; CLCN2 (IntAct/BioGRID) [PMID 22321011]; CLEC16A (BioGRID) [PMID 36538041]; CLOCK (BioGRID) [PMID 23555304]; CLP1 (BioGRID) [PMID 29669786]; CLTC (IntAct/BioGRID) [PMID 22321011, 35831314].
PPP1CA interacts with CNP (IntAct/BioGRID) [PMID 22321011]; CNST (IntAct/BioGRID) [PMID 19389623, 22321011, 26186194, 28514442, 33961781]; CNTN1 (IntAct/BioGRID) [PMID 22321011]; COA7 (BioGRID) [PMID 35831314]; CPSF6 (BioGRID) [PMID 35271311]; CREB1 (BioGRID) [PMID 20498639]; CREBBP (BioGRID) [PMID 29669786]; CRK (IntAct/BioGRID) [PMID 22321011]; CRY1 (IntAct) [PMID 23133559]; CRYM (IntAct) [PMID 25593058]; CSMD1 (IntAct/BioGRID) [PMID 19389623]; CSNK1E (BioGRID) [PMID 17318175]; CSNK2A1 (BioGRID) [PMID 26083323]; CSNK2B (IntAct/BioGRID) [PMID 23555304]; CSRNP1 (IntAct/BioGRID) [PMID 22321011, 25416956, 26186194, 28514442, 32296183, 33961781]; CSRNP2 (BIND/IntAct/BioGRID/HPRD) [PMID 15231748, 19389623, 25416956, 26186194, 28514442, 32296183 and 1 more]; CSRNP3 (IntAct/BioGRID) [PMID 19389623]; CTBP1 (IntAct) [PMID 31041561]; CTDP1 (BioGRID) [PMID 12036313]; CTTN (IntAct) [PMID 28877994]; CUEDC2 (BioGRID) [PMID 18362886]; CUL1 (IntAct/BioGRID/HPRD) [PMID 17274640]; CUL3 (IntAct/BioGRID) [PMID 21145461, 35563538]; CUL7 (BioGRID) [PMID 24711643]; CWC15 (BioGRID) [PMID 35831314].
PPP1CA interacts with CXXC1 (IntAct/BioGRID) [PMID 22321011]; DARS1 (IntAct) [PMID 25593058]; DBN1 (IntAct/BioGRID) [PMID 26496610]; DCAF7 (IntAct/BioGRID) [PMID 27173435]; DCLK1 (IntAct/BioGRID) [PMID 32707033]; DCN (IntAct) [PMID 25593058]; DCPS (BioGRID) [PMID 29478914]; DCTN1 (IntAct/BioGRID) [PMID 22321011]; DCX (BioGRID/HPRD) [PMID 19094064]; DDB1 (BioGRID) [PMID 29669786]; DDX1 (BioGRID) [PMID 22939629]; DDX31 (IntAct/BioGRID) [PMID 19389623]; DDX39B (BioGRID) [PMID 35973989]; DDX42 (BioGRID) [PMID 24981860]; DEAF1 (IntAct/BioGRID) [PMID 22321011]; DELEC1 (BioGRID) [PMID 23555304]; DENND4A (HPRD) [PMID 15231748]; DIAPH1 (BioGRID) [PMID 29669786]; DLD (IntAct/BioGRID) [PMID 25593058, 29128334]; DLG2 (IntAct/BioGRID) [PMID 19389623]; DLG3 (IntAct/BioGRID) [PMID 19389623]; DNAAF10 (IntAct/BioGRID) [PMID 26186194, 27173435, 27880917, 28330616, 28514442, 28561026 and 2 more]; DNAI7 (IntAct/BioGRID) [PMID 19389623]; DPF2 (BioGRID) [PMID 28533407]; DPYSL2 (BioGRID) [PMID 17683050].
PPP1CA interacts with DVL2 (BioGRID) [PMID 36398662]; DYNC1H1 (BioGRID) [PMID 35831314]; DYNLT4 (IntAct/BioGRID) [PMID 21382349]; DZIP3 (IntAct/BioGRID) [PMID 19389623]; ECH1 (IntAct) [PMID 29426014]; ECT2 (BioGRID) [PMID 22990118, 31586073]; EED (BioGRID) [PMID 12788942]; EEF1G (IntAct) [PMID 25593058]; EFNB2 (IntAct) [PMID 37100772]; EFTUD2 (BioGRID) [PMID 29669786]; EGLN3 (IntAct/BioGRID) [PMID 26972000]; EHBP1L1 (BioGRID) [PMID 35831314]; EHD4 (IntAct) [PMID 25593058]; EIF2AK2 (BioGRID/HPRD) [PMID 12138106]; EIF2AK4 (IntAct/BioGRID) [PMID 26186194, 27880917, 28514442, 33961781]; EIF2S1 (IntAct) [PMID 26095357]; EIF4B (BioGRID) [PMID 35831314]; ELAVL1 (BioGRID) [PMID 29669786]; ELFN1 (IntAct/BioGRID) [PMID 19389623]; ELFN2 (IntAct/BioGRID) [PMID 19389623]; ELL (IntAct/BioGRID) [PMID 19389623]; ELOB (BioGRID) [PMID 35831314]; EP300 (BioGRID) [PMID 30110629]; EPB41L1 (IntAct) [PMID 26575790]; ERBIN (IntAct/BioGRID) [PMID 26186194, 27880917, 28330616, 28514442, 33961781].
PPP1CA interacts with ESR1 (IntAct/BioGRID) [PMID 20348541, 21182205]; ESR2 (IntAct/BioGRID) [PMID 25604459, 29509190]; FABP3 (IntAct) [PMID 25593058]; FANCD2 (BioGRID) [PMID 31180492]; FARP1 (IntAct/BioGRID) [PMID 19389623]; FGD5 (BioGRID) [PMID 33762435]; FILIP1 (IntAct) [PMID 25593058]; FKBP15 (IntAct/BioGRID) [PMID 19389623]; FLII (IntAct) [PMID 25593058]; FLNA (IntAct/BioGRID) [PMID 26496610]; FN1 (IntAct/BioGRID) [PMID 19738201]; FOXP3 (IntAct) [PMID 23396208]; FRMD6 (IntAct) [PMID 28514442]; FRMPD4 (IntAct/BioGRID) [PMID 22321011]; FRYL (IntAct/BioGRID) [PMID 25593058, 29669786]; FXYD1 (HPRD) [PMID 10087003]; FZR1 (BioGRID) [PMID 33306668]; GAS2L1 (HPRD) [PMID 15231748]; GAS2L3 (BioGRID) [PMID 29669786]; GCN1 (BioGRID) [PMID 35831314]; GFRA1 (BioGRID) [PMID 35831314]; GLI3 (BioGRID) [PMID 29669786]; GLIPR1L2 (IntAct/BioGRID) [PMID 22321011]; GNB1 (BioGRID) [PMID 28615442]; GOT2 (IntAct) [PMID 25593058].
PPP1CA interacts with GPATCH2 (IntAct/BioGRID) [PMID 19389623]; GPKOW (IntAct/BioGRID) [PMID 22365833]; GPN3 (IntAct/BioGRID) [PMID 26186194, 28514442, 33961781]; GPR12 (IntAct/BioGRID) [PMID 19389623]; GRB2 (IntAct/BioGRID) [PMID 21706016]; GRIA1 (IntAct/DIP) [PMID 20305656]; GRIN2B (IntAct) [PMID 19453375]; GRPEL1 (IntAct) [PMID 25593058]; GRXCR1 (IntAct/BioGRID) [PMID 19389623]; GSK3A (IntAct/BioGRID) [PMID 27880917, 36779422]; GSK3B (IntAct/BioGRID) [PMID 12147701, 23455922, 27880917, 36779422]; GSPT1 (BioGRID) [PMID 35831314]; GYG1 (IntAct/BioGRID) [PMID 26186194, 28330616]; GYS1 (IntAct/BioGRID) [PMID 26186194, 27173435, 28330616, 28514442, 33961781]; GYS2 (IntAct/BioGRID) [PMID 26186194, 28514442]; H2AJ (IntAct) [PMID 25593058]; H2AX (BioGRID/HPRD) [PMID 12926989, 31332168]; H3-3A (BioGRID) [PMID 23828041]; H3-3B (BioGRID) [PMID 23828041]; H3C1 (BioGRID) [PMID 23828041]; H3C10 (BioGRID) [PMID 23828041]; H3C11 (BioGRID) [PMID 23828041]; H3C12 (BioGRID) [PMID 23828041]; H3C2 (BioGRID) [PMID 23828041]; H3C3 (BioGRID) [PMID 23828041].
PPP1CA interacts with H3C4 (BioGRID) [PMID 23828041]; H3C6 (BioGRID) [PMID 23828041]; H3C7 (BioGRID) [PMID 23828041]; H3C8 (BioGRID) [PMID 23828041]; H4C1 (BioGRID) [PMID 30804502]; H4C11 (BioGRID) [PMID 30804502]; H4C12 (BioGRID) [PMID 30804502]; H4C13 (BioGRID) [PMID 30804502]; H4C14 (BioGRID) [PMID 30804502]; H4C15 (BioGRID) [PMID 30804502]; H4C16 (BioGRID) [PMID 30804502]; H4C2 (BioGRID) [PMID 30804502]; H4C3 (BioGRID) [PMID 30804502]; H4C4 (BioGRID) [PMID 30804502]; H4C5 (BioGRID) [PMID 30804502]; H4C6 (BioGRID) [PMID 30804502]; H4C8 (BioGRID) [PMID 30804502]; H4C9 (BioGRID) [PMID 30804502]; HADHA (IntAct) [PMID 25593058]; HADHB (IntAct) [PMID 25593058]; HCFC1 (BioGRID) [PMID 10637318, 22939629]; HDAC1 (BioGRID) [PMID 16186112, 17008050]; HDAC3 (BioGRID) [PMID 16186112]; HDAC5 (BioGRID) [PMID 21081666]; HDAC6 (BioGRID) [PMID 16186112, 35676659].
PPP1CA interacts with HEYL (BIND/IntAct/BioGRID/HPRD) [PMID 15231748]; HNF4A (BIND) [PMID 14988562]; HNRNPC (IntAct/BioGRID) [PMID 25593058, 29669786]; HNRNPD (BioGRID) [PMID 26318153]; HNRNPF (BioGRID) [PMID 35831314]; HNRNPK (BioGRID) [PMID 29669786]; HNRNPL (IntAct) [PMID 25593058]; HNRNPM (IntAct/BioGRID) [PMID 25593058, 29669786]; HOMEZ (IntAct/BioGRID) [PMID 26186194, 28514442, 33961781]; HP (IntAct) [PMID 25593058]; HSD17B10 (IntAct/BioGRID) [PMID 29128334]; HSPA1L (IntAct/BioGRID) [PMID 27173435]; HSPA4 (BioGRID/HPRD) [PMID 17274640]; HSPA5 (BioGRID) [PMID 36042349]; HSPA8 (BioGRID) [PMID 9269769, 17683050, 35831314]; HSPD1 (IntAct) [PMID 25593058]; HTRA4 (IntAct/BioGRID) [PMID 31470122]; HTT (IntAct/BioGRID) [PMID 25959826, 32814053]; HUWE1 (BioGRID) [PMID 25147182]; HYDIN (IntAct/BioGRID) [PMID 19389623]; IBTK (IntAct/BioGRID) [PMID 22321011]; ID2 (HPRD) [PMID 17274640]; IFIH1 (IntAct) [PMID 33727702]; IGF1R (IntAct) [PMID 31585087]; IGF2BP1 (BioGRID) [PMID 29669786].
PPP1CA interacts with IKBKB (BioGRID) [PMID 18362886, 18949366]; IKZF1 (BioGRID) [PMID 35583604]; IKZF3 (BioGRID) [PMID 35583604]; ILF2 (IntAct/BioGRID) [PMID 25593058, 35831314]; ILF3 (IntAct) [PMID 25593058]; ILK (IntAct) [PMID 25593058]; INA (BioGRID) [PMID 17683050, 29669786]; INF2 (IntAct/BioGRID) [PMID 25593058, 29669786]; INSL6 (HPRD) [PMID 17374523]; IPO5 (BioGRID) [PMID 35831314]; IQGAP1 (IntAct/BioGRID) [PMID 26496610]; IRF2BP2 (BioGRID) [PMID 29669786]; IRS2 (BioGRID) [PMID 29669786]; ITFG1 (BioGRID) [PMID 25437307]; ITGA4 (BioGRID) [PMID 22623428]; ITIH4 (IntAct) [PMID 25593058]; ITPR3 (IntAct/BioGRID) [PMID 19389623]; JPH3 (IntAct/BioGRID) [PMID 22321011]; JUN (IntAct) [PMID 25609649]; JUP (BioGRID) [PMID 35831314]; KANK1 (BIND/IntAct/BioGRID/HPRD) [PMID 15231748, 22321011]; KAT5 (BioGRID) [PMID 26714015]; KBTBD4 (BioGRID) [PMID 33417871]; KCNK10 (IntAct/BioGRID) [PMID 19389623]; KCNQ1 (BioGRID) [PMID 11799244].
PPP1CA interacts with KCTD20 (IntAct/BioGRID) [PMID 22321011]; KCTD3 (BioGRID) [PMID 29669786]; KCTD9 (BioGRID) [PMID 29669786]; KDM5B (IntAct/BioGRID) [PMID 19389623]; KIAA1549 (BioGRID) [PMID 27034005]; KIF13A (HPRD) [PMID 19094064]; KIF13B (BioGRID) [PMID 19094064]; KIF14 (BioGRID) [PMID 31586073]; KIF18A (BIND/IntAct/BioGRID) [PMID 15231748, 26186194, 27173435, 27880917, 28514442, 33961781]; KIF20A (BioGRID) [PMID 31586073]; KIF23 (BioGRID) [PMID 31586073]; KIF2A (BioGRID) [PMID 35831314]; KIFBP (IntAct/BioGRID) [PMID 26186194, 28514442, 33961781]; KLC1 (BioGRID) [PMID 35831314]; KLF9 (IntAct/BioGRID) [PMID 35140242]; KNL1 (IntAct/BioGRID) [PMID 15231748, 19389623, 26186194, 27880917, 28514442, 33961781]; KPNA1 (BioGRID) [PMID 29669786]; KPNA2 (BioGRID) [PMID 29669786]; KPNB1 (BioGRID) [PMID 29669786]; L1TD1 (IntAct) [PMID 25702638]; LAMC3 (HPRD) [PMID 15231748]; LARP1 (BioGRID) [PMID 35831314]; LARP7 (BioGRID) [PMID 29845934]; LATS1 (DIP/BioGRID) [PMID 25751139, 26116754, 35027733]; LATS2 (DIP) [PMID 25751139].
PPP1CA interacts with LBR (BioGRID) [PMID 17274640]; LDB1 (BioGRID) [PMID 29669786]; LEO1 (IntAct/BioGRID) [PMID 27880917]; LIMA1 (IntAct/BioGRID) [PMID 26496610]; LMTK2 (IntAct/BioGRID) [PMID 12393858, 28065597]; LMTK3 (IntAct/BioGRID) [PMID 19389623]; LNX1 (BioGRID) [PMID 29121065]; LPIN1 (IntAct) [PMID 25593058]; LPIN2 (IntAct/BioGRID) [PMID 22321011]; LPIN3 (IntAct) [PMID 25593058]; LRPPRC (IntAct) [PMID 25593058]; LRRC1 (IntAct/BioGRID) [PMID 26186194, 27880917, 28514442, 33961781]; LRRK2 (IntAct) [PMID 23937259]; MAFG (IntAct/BioGRID) [PMID 22321011]; MAL2 (IntAct/BioGRID) [PMID 22321011]; MAP1B (IntAct/BioGRID) [PMID 19389623]; MAP3K3 (IntAct) [PMID 14743216]; MAP4 (BioGRID) [PMID 29669786, 35831314]; MAP4K4 (IntAct/BioGRID) [PMID 22321011]; MAPK1 (IntAct/HPRD) [PMID 12624094, 12840032]; MAPK3 (IntAct/HPRD) [PMID 12624094, 12840032]; MAPRE1 (IntAct/BioGRID) [PMID 27173435, 35271311]; MAPRE2 (IntAct/BioGRID) [PMID 27173435]; MAPT (IntAct/BioGRID) [PMID 16262633, 21489990, 35063084]; MARCHF6 (BioGRID) [PMID 32614325].
PPP1CA interacts with MARF1 (IntAct/BioGRID) [PMID 19389623]; MAT2B (BioGRID) [PMID 22863883]; MATR3 (IntAct/BioGRID) [PMID 26496610]; MAX (IntAct/BioGRID) [PMID 17274640]; MB (IntAct) [PMID 25593058]; MCM3 (BioGRID) [PMID 35831314]; MCM5 (BioGRID) [PMID 35831314]; MCM7 (IntAct/BioGRID) [PMID 19389623]; MDC1 (BioGRID) [PMID 22990118]; MDH1 (IntAct) [PMID 25593058]; MDH2 (IntAct) [PMID 25593058]; MDM2 (BioGRID) [PMID 17318220, 26636645]; MDM4 (BioGRID) [PMID 23277204]; MECOM (BioGRID) [PMID 23858473]; MEF2A (BioGRID) [PMID 29669786]; MEF2D (BioGRID) [PMID 29669786]; MIB1 (BioGRID) [PMID 31462741]; MIIP (IntAct/BioGRID) [PMID 22321011]; MIS12 (IntAct) [PMID 20360068]; MKI67 (IntAct/BioGRID) [PMID 19389623, 26186194, 27880917, 28514442, 29764992, 33961781]; MPHOSPH10 (BIND/IntAct/BioGRID) [PMID 15231748, 19389623, 29764992]; MST1R (BioGRID) [PMID 14505491]; MTX2 (IntAct/BioGRID) [PMID 26496610]; MVP (IntAct) [PMID 25593058]; MYC (IntAct/BioGRID) [PMID 17314511, 29467282, 35013218].
PPP1CA interacts with MYCN (BioGRID) [PMID 35013218]; MYH6 (IntAct) [PMID 25593058]; MYH9 (IntAct/BioGRID) [PMID 26496610]; MYO16 (HPRD) [PMID 11588169]; MYO18A (IntAct/BioGRID) [PMID 26496610]; MYO19 (IntAct/BioGRID) [PMID 26496610]; MYO1C (IntAct/BioGRID) [PMID 26496610]; MYO1D (IntAct/BioGRID) [PMID 19389623]; MYO5C (IntAct/BioGRID) [PMID 26496610]; NACA (BioGRID) [PMID 30948508]; NAPA (IntAct) [PMID 28877994]; NAPG (IntAct) [PMID 28877994]; NCAM1 (BioGRID) [PMID 23061666]; NCL (BioGRID) [PMID 29669786]; NCOR1 (BioGRID) [PMID 12410313]; NDP (IntAct/BioGRID) [PMID 22321011]; NECTIN4 (IntAct) [PMID 37100772]; NEDD8 (BioGRID) [PMID 34642328]; NEK2 (IntAct/BioGRID/HPRD) [PMID 10880350, 22321011]; NEK9 (IntAct/BioGRID) [PMID 25593058, 29669786]; NFATC2 (BioGRID) [PMID 27637333]; NIFK (IntAct) [PMID 19389623]; NINL (IntAct/BioGRID) [PMID 26638075]; NLRP7 (BioGRID) [PMID 33838681]; NMRAL1 (BioGRID) [PMID 31796584].
PPP1CA interacts with NOC2L (BioGRID) [PMID 10637318]; NOM1 (IntAct/BioGRID/HPRD) [PMID 15231748]; NONO (BioGRID) [PMID 21566083]; NOP53 (IntAct/BioGRID) [PMID 22321011]; NR2C2 (BioGRID) [PMID 30463901]; NR3C2 (BioGRID) [PMID 28454724]; NSRP1 (BioGRID) [PMID 24981860]; NTRK1 (BioGRID) [PMID 25921289]; NUBPL (IntAct) [PMID 25593058]; NUDCD2 (BioGRID) [PMID 32665550]; NUDT21 (BioGRID) [PMID 29669786, 35831314]; NUP153 (IntAct/BioGRID) [PMID 26186194, 26496610, 28514442, 33961781]; NUP50 (BioGRID) [PMID 29669786]; NUPR1 (BioGRID) [PMID 32780723]; OBSL1 (BioGRID) [PMID 24711643]; OGT (BioGRID) [PMID 22939629]; ORC5 (IntAct/BioGRID) [PMID 19389623]; OSBP (BioGRID) [PMID 35831314]; P4HB (BioGRID) [PMID 29669786]; PABPC1 (BioGRID) [PMID 29669786]; PABPC4 (IntAct/BioGRID) [PMID 25593058, 29669786]; PABPN1 (IntAct) [PMID 25593058]; PACS1 (IntAct/BioGRID) [PMID 27173435]; PAFAH1B2 (IntAct) [PMID 20360068]; PAK1 (BioGRID) [PMID 18586681].
PPP1CA interacts with PAK2 (BioGRID) [PMID 23828041]; PARD3 (IntAct/BioGRID) [PMID 26116754, 28330616]; PARD6B (IntAct/BioGRID) [PMID 26496610]; PASK (IntAct) [PMID 21418524]; PAWR (BioGRID) [PMID 35831314]; PBK (BioGRID) [PMID 19900192, 35831314]; PCDH11X (IntAct/BioGRID) [PMID 19389623]; PCDH7 (HPRD) [PMID 10571067]; PCIF1 (IntAct/BioGRID) [PMID 19389623]; PCNA (HPRD) [PMID 17274640]; PDCD6 (BioGRID) [PMID 29669786]; PDE5A (IntAct) [PMID 25593058]; PDLIM5 (IntAct/BioGRID) [PMID 25593058, 35831314]; PDRG1 (IntAct/BioGRID) [PMID 26186194, 27173435, 28330616, 28514442, 31738558, 33961781]; PEAK1 (IntAct/BioGRID) [PMID 26186194, 27880917, 28330616, 28514442, 33961781]; PER2 (BioGRID) [PMID 16813562]; PFDN2 (IntAct/BioGRID) [PMID 27880917, 28330616, 31738558]; PFDN6 (IntAct/BioGRID) [PMID 27880917, 28330616, 31738558]; PFKM (IntAct) [PMID 25593058]; PGAM1 (IntAct) [PMID 25593058]; PGRMC1 (BioGRID) [PMID 31067491]; PHACTR1 (BioGRID/HPRD) [PMID 15107502]; PHACTR3 (IntAct/BioGRID/HPRD) [PMID 12925532, 22321011, 28330616]; PHACTR4 (IntAct/BioGRID/HPRD) [PMID 15107502, 26186194, 28514442, 33961781]; PHB2 (BioGRID) [PMID 28555617].